hereditary angioedema 5
Homo sapiens, Rat Genome Database disease ontology annotations

A hereditary angioedema that is characterized by localized and self-limiting edema of the subcutaneous or submucosal tissue due to an episodic increase in vascular permeability and that has material basis in heterozygous mutation in the ANGPT1 gene on chromosome 8q23.1.

Identifier: DOID:0061391
Synonyms: ANGPT1-related condition; HAE5
Parent terms: is a hereditary angioedema
Evidence codes: IAGP association of genotype and phenotype

Genes annotated directly (1):
- ANGPT1 (angiopoietin 1): IAGP from OMIM; IAGP from ClinVar PMID:25741868; IAGP from ClinVar PMID:28492532
